cytosolic large ribosomal subunit
Xenopus laevis, Gene Ontology annotations

The large subunit of a ribosome located in the cytosol.

Identifier: GO:0022625
Parent terms: is a large ribosomal subunit; part of cytosolic ribosome
Aspect: cellular component
Evidence codes: IEA electronic annotation; ISS sequence or structural similarity

Genes annotated directly (2):
- rpl18.L (ribosomal protein L18 L homeolog): part of, ISS
- rpl18.S (ribosomal protein L18 S homeolog): part of, ISS

Genes annotated directly: part of, IEA (33):
rpl7.S, rpl37.L, rpl5.L, rpl3.S, rpl19.S, rpl8.S, rpl35.S, rpl7.L, rpl12.L, rpl3.L, rpl35a.S, rplp1.L, rplp2l.S, rplp2.S, rpl18a.L, rplp2.L, rpl23a.L, rpl21.L, rpl7a.L, rpl27a.L, rpl7a.S, rpl12.S, rpl37.S, rpl27a.S, rpl8.L,
rpl30.L, rpl23a.S, rpl18a.S, rpl5.S, rpl37a.L, rpl19.L, rpl35.L, rpl30.S
